phosphoglycolate phosphatase activity
Rattus norvegicus, Gene Ontology annotations

Catalysis of the reaction: 2-phosphoglycolate + H2O = glycolate + phosphate.

Identifier: GO:0008967
Parent terms: is a phosphatase activity
Aspect: molecular function
Evidence codes: IEA electronic annotation; ISO sequence orthology; ISS sequence or structural similarity

Genes annotated directly (2):
- Aptx (aprataxin): enables, ISO
- Pgp (phosphoglycolate phosphatase): enables, IEA; ISS; ISO
